Organism: Candida dubliniensis CD36
Source: Gene Ontology annotations
Aspect: cellular component
Evidence codes: IEA electronic annotation

Genes annotated directly (1):
- ROM2 (Rho family guanine nucleotide exchange factor): located in, IEA

GO term: inner layer of spore wall
Either of the two innermost layers of the spore wall, as described in Saccharomyces.
Identifier: GO:0005632
Parent terms: is a cellular anatomical structure; part of ascospore wall
